Organism: Homo sapiens
Source: Harmonizome dataset CTD Gene-Chemical Interactions
Set type: chemical
Association: gene-chemical associations by manual literature curation
Measurement: association by literature curation

Genes (1):
SLC22A2

Gene list: Fluorometholone
A member of the class of glucocorticoids that is Delta(1)-progesterone substituted at positions 11beta and 17 by hydroxy groups, at position 6alpha by a methyl group and at position 9 by a fluoro group. Used for the treatment of corticosteroid-responsive inflammation of the palpebral and bulbar conjunctiva, cornea and anterior segment of the globe. (Chemical Entities of Biological Interest Ontology, CHEBI_31625)
Link: http://ctdbase.org/detail.go?type=chem&acc=D005469
